# combined oxidative phosphorylation deficiency 30

Organism: Drosophila melanogaster
Source: Alliance of Genome Resources disease annotations
Evidence codes: IEA electronic annotation

A combined oxidative phosphorylation deficiency that has material basis in homozygous or compound heterozygous mutation in the TRMT10C gene on chromosome 3q12.3.

Associated genes (1):
- rswl (roswell): implicated, CEC (P{GD12447}unspecified) PMID:35663400 | implicated via orthology, IEA based on TRMT10C (Hsa)

Identifier: DOID:0111471
Synonyms: COMBINED OXIDATIVE PHOSPHORYLATION DEFECT TYPE 30; COXPD30; TRMT10C-RELATED CONDITION
Parent terms: is a autosomal recessive disease; is a combined oxidative phosphorylation deficiency
